# monoatomic ion homeostasis

Organism: Macaca mulatta
Source: Gene Ontology annotations
Aspect: biological process
Further genes annotated only to more specific terms: 349
Evidence codes: IBA biological aspect of ancestor; IEA electronic annotation

Any process involved in the maintenance of an internal steady state of monoatomic ions within an organism or cell. Monatomic ions (also called simple ions) are ions consisting of exactly one atom.

Genes annotated directly (7):
- KLHL3 (kelch like family member 3): involved in, IEA; IBA
- SLC4A11 (solute carrier family 4 member 11): involved in, IEA; IBA
- UMOD (uromodulin): involved in, IEA
- WNK1 (WNK lysine deficient protein kinase 1): involved in, IBA
- WNK2 (WNK lysine deficient protein kinase 2): involved in, IBA
- WNK3 (WNK lysine deficient protein kinase 3): involved in, IBA; IEA
- WNK4 (WNK lysine deficient protein kinase 4): involved in, IBA; IEA

Identifier: GO:0050801
Parent terms: is a chemical homeostasis
Child terms with annotated genes: intracellular monoatomic ion homeostasis (315); monoatomic cation homeostasis (345); monoatomic anion homeostasis (6)
